# nuclear outer membrane

Organism: Macaca mulatta
Source: Gene Ontology annotations
Aspect: cellular component
Evidence codes: IBA biological aspect of ancestor; IEA electronic annotation

The outer, i.e. cytoplasm-facing, lipid bilayer of the nuclear envelope; continuous with the endoplasmic reticulum of the cell and sometimes studded with ribosomes.

Genes annotated directly (4):
- CLMN (calmin): is active in, IBA
- KASH5 (KASH domain containing 5): is active in, IBA | located in, IEA
- SYNE3 (spectrin repeat containing nuclear envelope family member 3): is active in, IBA | located in, IEA
- SYNE4 (spectrin repeat containing nuclear envelope family member 4): is active in, IBA | located in, IEA

Genes annotated directly: located in, IEA (21):
BOK, CPTP, DHCR7, DMPK, EMD, GHRHR, GUCY2D, GUCY2F, ITPRIP, LRPPRC, LTC4S, NAV3, NUTF2, PSEN1, PTGS2, RETSAT, SIGMAR1, SLC22A3, SYNE1, SYNE2, TMEM53

Identifier: GO:0005640
Synonyms: nucleus outer envelope; perinuclear membrane
Parent terms: is a nuclear membrane; is a organelle outer membrane; part of nuclear outer membrane-endoplasmic reticulum membrane network
